Gene set: Short palpebral fissure
Species: Homo sapiens
Database: Enrichr library DisGeNET
Set type: genes associated with a disease
Resource: https://www.disgenet.org

Genes (67):
ALX4 AUTS2 B3GLCT BCL11B BRCA2 BRIP1 CHD4 CHN1 COL25A1 DCHS1 DOK7 ERCC4 FANCA FANCB FANCC FANCD2 FANCE FANCF FANCG FANCI FANCL FANCM FAT4 GJA1 GJB2
HNRNPH2 KAT6B KCNJ2 KRAS LIFR LMNA MAD2L2 MAFB MAPRE2 MOGS MUSK MYCN ORC1 PALB2 PIEZO2 POLR1A PRMT7 RAD51 RAD51C RAPSN RBM10 RFWD3 SALL4 SLX4 SMAD4
SMARCA2 SMOC1 SNX14 SOX11 SOX9 STAC3 TBX1 TBX15 THOC6 TUBB TXNL4A UBE2T UBE3B USP9X XRCC2 ZMPSTE24 ZNF148
